# brain cancer

Organism: Homo sapiens
Source: Harmonizome dataset DISEASES Experimental Gene-Disease Association Evidence Scores
Set type: disease
Association: gene-disease associations by integrating evidence from experimental studies
Measurement: genetic association by data aggregation from genome-wide association and other genetic association studies

A central nervous system cancer that is characterized by the growth of abnormal cells in the tissues of the brain. (Human Disease Ontology, DOID_1319)

Genes (26):
- TERT (telomerase reverse transcriptase)
- SHANK2 (SH3 and multiple ankyrin repeat domains 2)
- TNFRSF6B (TNF receptor superfamily member 6b)
- PDE2A (phosphodiesterase 2A)
- PHLDB1 (pleckstrin homology like domain family B member 1)
- EGFR (epidermal growth factor receptor)
- CSF1R (colony stimulating factor 1 receptor)
- CHST9 (carbohydrate sulfotransferase 9)
- TNPO3 (transportin 3)
- SLC35A3 (solute carrier family 35 member A3)
- SLC71A1 (solute carrier family 71 member 1)
- LRRC31 (leucine rich repeat containing 31)
- CDKN2B (cyclin dependent kinase inhibitor 2B)
- MTAP (methylthioadenosine phosphorylase)
- SSBP2 (single stranded DNA binding protein 2)
- TRMT13 (tRNA methyltransferase 13)
- SASS6 (SAS-6 centriolar assembly protein)
- ITGB8 (integrin subunit beta 8)
- TNFRSF21 (TNF receptor superfamily member 21)
- PTGER4 (prostaglandin E receptor 4)
- RGS3 (regulator of G protein signaling 3)
- KXD1 (KxDL motif containing 1)
- SMYD3 (SET and MYND domain containing 3)
- SLC8A1 (solute carrier family 8 member A1)
- MUC21 (mucin 21, cell surface associated)
- FBXO11 (F-box protein 11)
